Organism: Sus scrofa
Source: Gene Ontology annotations
Aspect: biological process
Evidence codes: IBA biological aspect of ancestor; IEA electronic annotation

Genes annotated directly (3):
- ENC1 (ectodermal-neural cortex 1): involved in, IBA; IEA
- NFE2L2 (NFE2 like bZIP transcription factor 2): involved in, IEA
- PSME4 (proteasome activator subunit 4): involved in, IBA; IEA

GO term: proteasomal ubiquitin-independent protein catabolic process
The chemical reactions and pathways resulting in the breakdown of a protein or peptide by hydrolysis of its peptide bonds that is mediated by the proteasome but do not involve ubiquitin.
Identifier: GO:0010499
Parent terms: is a proteasomal protein catabolic process
